iModulon: RbsR
Species: Escherichia coli K-12
Database: iModulonDB, PRECISE 278
Regulator: RbsR
Function: D-ribose catabolism
Category: Carbon Source Utilization
Method: independent component analysis of RNA-seq profiles; genes with weights of opposite sign move in opposite directions

Genes (6):
- rbsA (ribose ABC transporter ATP binding subunit): weight +0.184
- rbsC (ribose ABC transporter membrane subunit): weight +0.169
- rbsD (D-ribose pyranase): weight +0.161
- uhpT (hexose-6-phosphate:phosphate antiporter): weight +0.142
- rbsB (ribose ABC transporter periplasmic binding protein): weight +0.138
- rbsK (ribokinase): weight +0.112
